# dendritic cell type 1 (DC1), blood pelvis

Organism: Homo sapiens
Source: Human Reference Atlas ASCT+B tables
Organ: blood pelvis
References: https://doi.org/10.3109/10428194.2013.781167

Gene markers (3):
- CADM1 (cell adhesion molecule 1)
- XCR1 (X-C motif chemokine receptor 1)
- CLEC9A (C-type lectin domain containing 9A)

Protein markers (11):
CD11c+/lo, CD123-, CD14-, CD141hi, CD16-, CD19-, CD1c-/lo, CD3-, CD56-, CLEC9A+, HLA-DR+

Located in: Blood
